# regulation of glial cell differentiation

Organism: Mus musculus
Source: miEAA, miRPathDB GO Biological process mature

microRNAs (2):
- mmu-miR-568
- mmu-miR-1948-3p
